Organism: Mus musculus
Source: Gene Ontology annotations
Aspect: biological process
Evidence codes: ISO sequence orthology

Genes annotated directly (1):
- Cd86 (CD86 antigen): involved in, ISO

GO term: negative regulation of T cell anergy
Any process that stops, prevents, or reduces the frequency, rate, or extent of T cell anergy.
Identifier: GO:0002668
Synonyms: down regulation of T cell anergy; down-regulation of T cell anergy; downregulation of T cell anergy; negative regulation of T lymphocyte anergy; negative regulation of T-cell anergy; negative regulation of T-lymphocyte anergy
Parent terms: is a negative regulation of T cell tolerance induction; is a regulation of T cell anergy; is a negative regulation of lymphocyte anergy
Regulates: negatively regulates T cell anergy
